structural constituent of myelin sheath
Danio rerio, Gene Ontology annotations

The action of a molecule that contributes to the structural integrity of the myelin sheath of a nerve.

Identifier: GO:0019911
Parent terms: is a structural molecule activity
Aspect: molecular function
Evidence codes: IBA biological aspect of ancestor; IEA electronic annotation

Genes annotated directly (6):
- ncmap (non-compact myelin associated protein): enables, IEA
- mbpb (myelin basic protein b): enables, IEA
- mbpa (myelin basic protein a): enables, IEA
- marveld1 (MARVEL domain containing 1): enables, IBA
- plp1b (proteolipid protein 1b): enables, IBA
- pllp (plasmolipin): enables, IBA
